microRNA set: Gm13405
Species: Mus musculus
Database: miEAA, NPInter mature

microRNAs (8):
- mmu-miR-370-3p
- mmu-miR-6367
- mmu-miR-351-5p
- mmu-miR-296-5p
- mmu-miR-668-3p
- mmu-miR-34c-5p
- mmu-miR-34b-5p
- mmu-miR-6394
